Organism: Homo sapiens
Source: Harmonizome dataset HMDB Metabolites of Enzymes
Set type: metabolite
Association: protein-metabolite associations by manual literature curation
Measurement: association by literature curation

Genes (39):
B3GALT5, B3GNT5, CD1A, CD1B, CD1C, CD1D, CD1E, CPTP, GBA2, GBGT1, GLTP, GLTPD2, GM2A, GPAA1, LBP, NPC2, PIGA, PIGB, PIGC, PIGF, PIGG, PIGH, PIGK, PIGL, PIGM,
PIGN, PIGO, PIGP, PIGQ, PIGS, PIGT, PIGU, PIGV, PIGW, PIGX, PIGY, PIGZ, PLEKHA8, PLEKHA8P1

Gene list: Ganglioside GD1a (d18:1/22:1(13Z))
Link: http://www.hmdb.ca/metabolites/HMDB11800
